CFL1
Homo sapiens, Harmonizome dataset Pathway Commons Protein-Protein Interactions

cofilin 1 (non-muscle). The protein encoded by this gene can polymerize and depolymerize F-actin and G-actin in a pH-dependent manner. Increased phosphorylation of this protein by LIM kinase aids in Rho-induced reorganization of the actin cytoskeleton. Cofilin is a widely distributed intracellular actin-modulating protein that binds and depolymerizes filamentous F-actin and inhibits the polymerization of monomeric G-actin in a pH-dependent manner. It is involved in the translocation of actin-cofilin complex from cytoplasm to nucleus.[supplied by OMIM, Apr 2004] (NCBI Entrez Gene Database, 1072)

Link: http://www.ncbi.nlm.nih.gov/gene/1072
Set type: interacting protein
Association: protein-protein associations from low-throughput or high-throughput protein-protein interaction data
Measurement: association by data aggregation

Genes (2422):
AARS1, ABAT, ABCA1, ABCA9, ABCB1, ABCE1, ABCF1, ABHD10, ABL1, ABLIM1, ABLIM3, ABO, ABR, ABRA, ACAA1, ACACA, ACACB, ACAD9, ACADM, ACADVL, ACAP2, ACAT1, ACBD5, ACLY, ACO2,
ACOT11, ACOT13, ACOT8, ACOX1, ACP1, ACSL3, ACSL4, ACSL5, ACSM3, ACSS2, ACTA1, ACTA2, ACTB, ACTBL2, ACTC1, ACTG1, ACTG2, ACTN1, ACTN4, ACTR1A, ACTR2, ACTR3, ADAM10, ADAMTS20, ADAMTSL4,
ADAP1, ADAR, ADD1, ADD3, ADNP, ADRM1, AFDN, AGFG1, AGK, AGL, AGO1, AGO2, AGO3, AGPAT1, AGPS, AGR2, AHCY, AHNAK, AHNAK2, AHSG, AIDA, AIFM1, AIFM2, AIMP1, AIMP2,
AIP, AJAP1, AK2, AKAP8L, AKR1C1, AKR7A2, AKT1, AKT1S1, ALB, ALDH18A1, ALDH1B1, ALDH2, ALDH3A2, ALDH9A1, ALDOA, ALDOC, ALG1, ALPK3, ALYREF, AMPD1, ANAPC10, ANK2, ANKHD1, ANKRD11, ANKRD17,
ANLN, ANP32A, ANP32B, ANPEP, ANXA1, ANXA11, ANXA2, ANXA3, ANXA4, ANXA5, ANXA6, ANXA7, ANXA9, AP1B1, AP1G1, AP1M2, AP2A1, AP2A2, AP2B1, AP2M1, AP2S1, AP3B1, AP3B2, AP3D1, AP3S1,
AP4B1, APEX1, APLP1, APMAP, APOBEC3B, APOBEC3C, APOE, APOL2, APP, APRT, ARAP1, ARCN1, ARF1, ARF3, ARF4, ARF5, ARF6, ARFGAP1, ARFGEF2, ARG1, ARHGAP1, ARHGAP17, ARHGAP21, ARHGAP32, ARHGAP35,
ARHGAP8, ARHGDIB, ARHGEF1, ARHGEF10L, ARHGEF11, ARHGEF12, ARHGEF6, ARHGEF7, ARID4B, ARID5B, ARL1, ARL2, ARL6IP1, ARL8A, ARL8B, ARPC1A, ARPC2, ARPC3, ARPC4, ARPC5, ARPC5L, ARR3, ARRB1, ARRB2, ASAH1,
ASF1A, ASH2L, ASNS, ASPH, ASPSCR1, ATAD3A, ATF2, ATG3, ATG4A, ATG4B, ATG5, ATG7, ATIC, ATM, ATP1A1, ATP2A2, ATP2A3, ATP5F1A, ATP5F1B, ATP5F1C, ATP5ME, ATP5MF, ATP5MG, ATP5MK, ATP5PO,
ATP6V0C, ATP6V0D1, ATP6V1A, ATP6V1B2, ATP6V1C1, ATP6V1C2, ATP6V1D, ATP6V1E1, ATP6V1G1, ATP6V1H, ATXN1, ATXN10, ATXN2L, AURKB, AXIN1, B3GAT3, BABAM2, BACH1, BACH2, BAG2, BAG4, BAG6, BAHCC1, BASP1, BAZ1A,
BAZ1B, BCAP29, BCAP31, BCAS2, BCCIP, BCKDHA, BCL7C, BCLAF1, BEND5, BET1, BICRA, BIN1, BLOC1S5, BLOC1S6, BLVRB, BMP2K, BOLA2, BPNT1, BPTF, BRD10, BRIX1, BROX, BRWD1, BSG, BSN,
BTF3, BUB1, BUB3, BYSL, BZW1, BZW2, C11ORF48, C11orf58, C18orf32, C1orf35, C1QBP, C4A, CAB39, CACNA1G, CACYBP, CAD, CADPS2, CALCOCO2, CALD1, CALM1, CALML5, CALR, CALU, CAMK2D, CAMSAP3,
CAND1, CANX, CAP1, CAPG, CAPN1, CAPNS1, CAPRIN1, CAPZA1, CAPZA2, CAPZB, CARM1, CASK, CASP10, CASP3, CAT, CAVIN3, CBFB, CBL, CBLB, CBR1, CBR3, CBS, CBX3, CCAR1, CCDC22,
CCDC50, CCDC59, CCDC85C, CCM2L, CCND1, CCT2, CCT3, CCT4, CCT5, CCT6A, CCT7, CCT8, CD2AP, CD44, CD46, CD59, CD81, CD9, CDC23, CDC26, CDC42, CDC42BPB, CDC42EP1, CDC5L, CDC73,
CDH1, CDIPT, CDK1, CDK13, CDK2, CDK3, CDK4, CDK5, CDK5RAP2, CDK7, CDV3, CELF2, CENPF, CENPV, CEP170, CEP55, CEPT1, CES2, CFAP91, CFL2, CFTR, CHAF1A, CHAF1B, CHCHD3, CHD3,
CHD4, CHMP1A, CHMP1B, CHMP2A, CHMP4B, CHMP5, CHP1, CHTOP, CHUK, CIRBP, CISD2, CIZ1, CKAP4, CKAP5, CKB, CLASP1, CLCN5, CLDN3, CLEC11A, CLIC1, CLIC2, CLIC5, CLINT1, CLN6, CLNS1A,
CLPP, CLPX, CLSTN1, CLTA, CLTB, CLTC, CLTCL1, CLU, CMBL, CNBP, CNDP2, CNN2, CNOT1, CNOT11, CNOT12, CNOT4, CNOT9, CNPY3, CNTN5, COA5, COASY, COG1, COG3, COG4, COG6,
COL1A1, COLGALT1, COMMD3, COMMD5, COMT, COPA, COPB1, COPB2, COPE, COPG1, COPG2, COPRS, COPS2, COPS3, COPS4, COPS5, COPS6, COPS7A, COPS7B, COPS8, COPZ1, CORO1B, CORO1C, COX5B, COXFA4,
CPNE1, CPNE3, CPNE8, CPS1, CPSF2, CPSF6, CPSF7, CPT1A, CRKL, CROCC, CS, CSE1L, CSF1, CSK, CSMD2, CSN2, CSNK1A1, CSNK1A1L, CSNK2A1, CSNK2A2, CSNK2B, CST4, CSTB, CTBP1, CTNNA1,
CTNNB1, CTNND1, CTPS1, CTR9, CTSA, CTSD, CTSH, CTTN, CUL2, CUL3, CUL4A, CUL5, CYB5R3, CYBA, CYC1, CYCS, CYFIP1, CYP2C8, CYP2U1, CYP4Z2P, CYTH1, CYTH2, CYTH3, DAB2, DACT1,
DAGLB, DAP3, DAPK3, DARS1, DAZAP1, DBN1, DCD, DCPH1, DCTN2, DCTN3, DDB1, DDOST, DDX1, DDX17, DDX18, DDX20, DDX21, DDX24, DDX39B, DDX3X, DDX42, DDX47, DDX5, DDX51, DDX6,
DECR1, DENND3, DENND6B, DES, DGAT2L7P, DGKE, DGKG, DGKH, DGKK, DGKQ, DGKZ, DHRS2, DHX15, DHX16, DHX29, DHX30, DHX58, DHX8, DHX9, DIAPH1, DIDO1, DIMT1, DIP2B, DIRAS2, DKC1,
DLAT, DLD, DLST, DMD, DNAAF5, DNAH3, DNAH8, DNAJA1, DNAJA2, DNAJA4, DNAJB1, DNAJB11, DNAJB12, DNAJC10, DNAJC7, DNAJC9, DNM1L, DNM2, DNMBP, DNMT1, DOCK1, DOCK5, DOCK6, DOCK7, DOK1,
DPM1, DPY30, DRG1, DSC2, DSG1, DSP, DST, DSTN, DTD1, DTYMK, DUSP15, DUSP23, DUSP3, DUT, DYNC1H1, DYNC1I2, DYNC1LI1, DYNC1LI2, DYNLL1, DYNLL2, DYNLRB1, E2F1, EBNA1BP2, ECH1, ECPAS,
ECSIT, ECT2, EDC4, EED, EEF1A1, EEF1A1P5, EEF1A2, EEF1B2, EEF1D, EEF1E1, EEF1G, EEF2, EFHD2, EFTUD2, EGFR, EHD1, EHD4, EHHADH, EIF2AK4, EIF2B1, EIF2B2, EIF2B3, EIF2B4, EIF2B5, EIF2D,
EIF2S1, EIF2S2, EIF2S3, EIF3A, EIF3B, EIF3C, EIF3D, EIF3E, EIF3F, EIF3H, EIF3I, EIF3K, EIF3L, EIF4A1, EIF4A3, EIF4B, EIF4E, EIF4G1, EIF4G2, EIF4G3, EIF4H, EIF5, EIF5A, EIF5A2, EIF5AL1,
EIF5B, EIF6, ELAVL1, ELFN1, ELMO1, ELMO3, ELOC, EMD, EMG1, EML4, ENO1, ENO2, EP400, EPB41, EPB41L2, EPB41L3, EPC1, EPCAM, EPDR1, EPHA2, EPN1, EPPK1, EPRS1, EPS15, EPS15L1,
EPS8, EPS8L2, EPS8L3, ERAP1, ERBIN, ERGIC1, ERGIC3, ERH, ERLIN1, ERLIN2, ERO1A, ERP29, ERP44, ESD, ESS2, ESYT1, ESYT2, ETF1, ETFA, ETHE1, ETV3, ETV6, EWSR1, EXOC1, EXOC2,
EXOC3, EXOC4, EXOC5, EXOC6, EXOC7, EXOC8, EXOSC1, EXOSC2, EXOSC9, EZR, F7, F8, FAF2, FAM117B, FAM91A1, FANCD2, FANCI, FANCM, FAR1, FAR2, FARSB, FASN, FASTKD1, FAU, FBL,
FBXO25, FCSK, FDFT1, FEN1, FERMT2, FERMT3, FGD4, FH, FIG4, FIP1L1, FIS1, FKBP10, FKBP1A, FKBP4, FKBP8, FLCN, FLG2, FLII, FLNA, FLNB, FLNC, FLOT1, FLOT2, FLYWCH1, FN1,
FNBP1L, FNIP1, FNTA, FNTB, FOSL2, FOXC2, FOXK1, FOXK2, FRMD6, FRMPD3, FRMPD4, FSCN1, FTSJ3, FUBP1, FUBP3, FUS, FYCO1, FZD10, FZR1, G3BP1, G3BP2, G6PD, GAA, GABARAP, GABARAPL1,
GABARAPL2, GABRR1, GALE, GALK1, GANAB, GAPDH, GAR1, GARS1, GART, GATAD2A, GBE1, GBF1, GCDH, GCN1, GDI1, GDI2, GEMIN5, GET3, GET4, GFAP, GFPT1, GIGYF2, GIPC1, GLB1, GLMN,
GLRX3, GLS, GLUD1, GLUD2, GLYR1, GMDS, GMFB, GMPS, GNA11, GNAI1, GNAI2, GNAI3, GNAS, GNB1, GNB1L, GNB2, GNE, GNL3L, GNPAT, GOLGA7, GOLIM4, GOLPH3, GOPC, GOSR1, GOSR2,
GOT1, GP1BB, GPA33, GPC6, GPI, GPN1, GPR158, GPRC5A, GRB2, GRIPAP1, GRK5, GRPEL1, GRWD1, GSK3B, GSN, GSTK1, GSTM1, GSTM3, GSTO1, GSTP1, GTF2B, GTF2I, GTF3C1, GTF3C3, GTF3C4,
GTF3C5, GTF3C6, GTPBP4, GTSE1, GYG1, GYS1, H1-1, H1-10, H1-2, H1-3, H1-4, H1-5, H1-6, H2AC1, H2AC13, H2AC19, H2AC21, H2AC4, H2AX, H2AZ1, H2AZ2, H2BC11, H2BC12L, H2BC13, H2BC14,
H2BC17, H2BC21, H2BC9, H3-3A, H3-4, H3C2, H4C6, HACD3, HADHA, HADHB, HAX1, HBA2, HBE1, HBG1, HBG2, HBZ, HCFC1, HCFC2, HDAC1, HDAC2, HDHD5, HDLBP, HEATR1, HEBP2, HECW2,
HEXA, HEY1, HGS, HIBCH, HIGD1A, HIKESHI, HIP1, HIP1R, HIRA, HK1, HK2, HLA-A, HLA-B, HLA-C, HLA-H, HMGA1, HMGB1, HMGB2, HMMR, HNF4A, HNRNPA0, HNRNPA1, HNRNPA2B1, HNRNPA3, HNRNPAB,
HNRNPC, HNRNPCL1, HNRNPD, HNRNPDL, HNRNPF, HNRNPH1, HNRNPH2, HNRNPH3, HNRNPK, HNRNPL, HNRNPM, HNRNPR, HNRNPU, HNRNPUL1, HNRNPUL2, HOOK1, HOXA10, HOXA9, HOXB5, HOXB9, HOXC8, HOXC9, HP1BP3, HPRT1, HSD17B10,
HSD17B12, HSD17B4, HSDL2, HSP90AA1, HSP90AA2P, HSP90AB1, HSP90AB2P, HSP90B1, HSPA1B, HSPA1L, HSPA4, HSPA4L, HSPA5, HSPA6, HSPA7, HSPA8, HSPA9, HSPB1, HSPBP1, HSPD1, HSPE1, HSPG2, HSPH1, HTATSF1, HTRA1,
HTT, HUNK, HUWE1, HYOU1, IARS1, IDH1, IDH2, IDI1, IER3IP1, IFIH1, IFIT5, IFRD1, IGF2BP1, IGF2BP2, IGF2BP3, IGF2R, IGHG1, IGHG2, IGHM, IGKV1-5, IGSF8, IL16, IL1B, ILF2, ILF3,
ILK, ILKAP, IMMT, IMPDH2, INA, INPP4B, INPPL1, INSM1, IPCEF1, IPO4, IPO5, IPO7, IQCB1, IQGAP1, IQGAP2, IQGAP3, IQSEC1, IRS4, ISG15, IST1, ITGA2, ITGA3, ITGA4, ITGA5, ITGA6,
ITGAL, ITGAV, ITGB1, ITGB4, ITPR3, ITSN2, JAK1, JUN, JUP, KALRN, KANK2, KARS1, KBTBD6, KCNAB1, KCNG3, KCTD3, KDELR2, KEAP1, KHDRBS1, KHSRP, KIAA0319, KIDINS220, KIF12, KIF1A, KIF20B,
KIF2A, KIF2C, KIF3A, KIF4A, KIF5A, KIF5B, KIFC1, KLC1, KLC2, KLC4, KLF10, KLF16, KLHL12, KMT2A, KNTC1, KPNA2, KPNB1, KRAS, KRT1, KRT10, KRT13, KRT14, KRT16, KRT17, KRT18,
KRT19, KRT2, KRT24, KRT27, KRT3, KRT31, KRT4, KRT5, KRT6A, KRT6B, KRT6C, KRT7, KRT71, KRT75, KRT76, KRT77, KRT8, KRT82, KRT9, KTN1, KYAT3, KYNU, LAGE3, LAMP1, LAP3,
LARP1, LARS1, LASP1, LBR, LBX2, LCN12, LCP1, LDHA, LDHB, LENG1, LEO1, LETM1, LETM2, LGALS1, LGALS3, LGALS3BP, LGALS4, LGALS7B, LGMN, LGR5, LIMA1, LIMK1, LIMK2, LIMS1, LIN7C,
LLGL2, LMNA, LMNB1, LMO7, LONP1, LOX, LRBA, LRCH4, LRP10, LRP11, LRP1B, LRPPRC, LRRC47, LRRC57, LRRC59, LRRFIP1, LRRFIP2, LSM12, LSM14A, LSM2, LSM3, LTN1, LTV1, LUC7L2, LUZP1,
LYAR, LYPLA1, LYPLA2, LYPLAL1, LZTR1, MACF1, MACROD1, MACROH2A1, MAD2L1, MAGEB10, MAGED1, MAGED2, MAGI1, MAIP1, MAP1A, MAP1B, MAP1LC3A, MAP1S, MAP2K3, MAP2K4, MAP3K1, MAP3K14, MAP3K5, MAP3K7, MAP4,
MAP7, MAP7D1, MAP7D2, MAPK1, MAPK14, MAPK3, MAPK6, MAPK7, MAPK8, MAPK8IP2, MAPK8IP3, MAPKAPK3, MAPRE1, MARCKS, MARCKSL1, MARK2, MARS1, MAST4, MAT2A, MATN4, MATR3, MAX, MAZ, MBD3, MBNL1,
MCCC2, MCF2L2, MCM2, MCM3, MCM4, MCM5, MCM6, MCM7, MCTP2, MDH2, MDM2, MDN1, MED12L, MED14, MED30, MED8, MEMO1, MFHAS1, MGME1, MIB1, MICOS13, MIDEAS, MIF, MINPP1, MKI67,
MLF2, MOB1A, MOGS, MOSPD2, MOV10, MPP1, MPRIP, MRGBP, MROH1, MRPL13, MRPL14, MRPL19, MRPL43, MRPS11, MRPS14, MRPS22, MRPS23, MRPS28, MRPS34, MRPS6, MRTFA, MRTO4, MSANTD4, MSH6, MSI2,
MSN, MSX1, MTA1, MTA2, MTAP, MTHFD1, MTHFD1L, MTHFD2, MTOR, MTREX, MTRF1, MUC3A, MUC5AC, MVB12A, MVP, MX1, MYBBP1A, MYC, MYCBP, MYCBP2, MYDGF, MYH10, MYH11, MYH14, MYH9,
MYL12A, MYL12B, MYL4, MYL6, MYL6B, MYO18A, MYO1A, MYO1B, MYO1C, MYO1D, MYO1E, MYO1F, MYO3B, MYO6, MYO7B, MYOCD, MYOF, MZT2B, NAA10, NAA15, NAA38, NACA, NADSYN1, NAIP, NAP1L1,
NAP1L4, NAPA, NAPG, NARS1, NAT10, NAV3, NAXE, NBR1, NCAPG, NCBP1, NCKAP1, NCOA5, NCOA7, NCOR1, NCOR2, NDUFA2, NDUFA5, NDUFA8, NDUFA9, NDUFS1, NDUFS3, NDUFV2, NECAP2, NEDD4, NEDD8,
NEFM, NEK1, NEK9, NEXN, NFIL3, NFKB1, NHERF1, NHP2, NIBAN2, NIF3L1, NIPSNAP1, NIPSNAP2, NISCH, NKTR, NME1, NME2, NME2P1, NOLC1, NOMO2, NONO, NOP10, NOP56, NOP58, NPC1L1, NPEPPS,
NPM1, NPR1, NPTX2, NQO1, NRAS, NRBP1, NRDC, NRK, NSDHL, NSF, NSMAF, NSMCE3, NSUN2, NTPCR, NUCLEOLIN, NUDC, NUDT1, NUDT21, NUDT4, NUMA1, NUP155, NUP205, NUP210, NUP214, NUP50,
NUP88, NUP93, NUP98, NXF1, OAT, OBSCN, OLA1, ONECUT1, OPA1, OPHN1, OSBP, OSBPL10, OSBPL8, OSGEP, OTUB1, OTUD4, OXSR1, P3H1, P4HA2, P4HB, PA2G4, PABPC1, PABPC3, PABPC4, PABPN1,
PADI2, PAFAH1B2, PAFAH1B3, PAICS, PAK5, PALD1, PAN2, PARP1, PAWR, PCBD1, PCBP1, PCBP2, PCBP3, PCK2, PCM1, PCMT1, PCNA, PDAP1, PDCD10, PDCD4, PDCD5, PDCD6, PDCD6IP, PDCD7, PDE4D,
PDHA1, PDHA2, PDHB, PDIA3, PDIA4, PDIA6, PDLIM4, PDLIM5, PDLIM7, PDS5A, PDS5B, PDXK, PDZD8, PEF1, PELO, PELP1, PES1, PFDN2, PFKFB2, PFKFB3, PFKL, PFKM, PFKP, PFN1, PFN2,
PGAM1, PGAM2, PGAM4, PGAM5, PGD, PGK1, PGM2, PGRMC1, PHACTR4, PHB1, PHB2, PHF20, PHF5A, PHF6, PHGDH, PHKA2, PHLDB1, PI4KA, PICALM, PIGS, PIK3C2A, PIK3C2B, PIK3CA, PIK3CB, PIK3R1,
PIK3R2, PIK3R3, PIN1, PIP, PIP4K2C, PITPNA, PITPNB, PITX2, PKLR, PKM, PKN2, PKP1, PLA1A, PLA2G4A, PLA2G4B, PLAA, PLCB3, PLCD3, PLD1, PLD2, PLEC, PLEK2, PLEKHA2, PLEKHA5, PLEKHA7,
PLEKHF2, PLEKHG3, PLEKHH1, PLIN3, PLLP, PLOD1, PLOD2, PLOD3, PLS1, PLS3, PLXNB2, PML, PMVK, PNP, POF1B, POFUT1, POFUT2, POLDIP2, POLG, POLR1A, POLR1B, POLR1C, POLR1E, POLR1F, POLR1G,
POLR2A, POLR2C, POLR2E, POLR2H, POLR3A, POP4, POT1, POTEE, POTEKP, PPA1, PPA2, PPIA, PPIB, PPID, PPIF, PPIH, PPIL1, PPIP5K2, PPL, PPM1A, PPM1B, PPP1CA, PPP1CB, PPP1CC, PPP1R12A,
PPP1R7, PPP1R9B, PPP2CA, PPP2R1A, PPP2R2A, PPP2R2B, PPP2R2D, PPP2R3B, PPP2R5C, PPP2R5E, PPP3CA, PPP4R3A, PPP5C, PPP6C, PPP6R3, PPT1, PRAF2, PRC1, PRDX1, PRDX2, PRDX3, PRDX4, PRDX5, PRDX6, PREX2,
PRG4, PRKAB1, PRKACA, PRKAG1, PRKAR1B, PRKAR2A, PRKCA, PRKCB, PRKCD, PRKCI, PRKCSH, PRKCZ, PRKD1, PRKDC, PRMT1, PRMT5, PRP4K, PRPF19, PRPF3, PRPF31, PRPF38B, PRPF39, PRPF4, PRPF6, PRPF8,
PRPH, PRPS2, PRR11, PRRC1, PRRC2A, PRRC2C, PRXL2A, PSEN1, PSMA1, PSMA2, PSMA3, PSMA4, PSMA5, PSMA6, PSMA7, PSMB1, PSMB2, PSMB3, PSMB4, PSMB5, PSMB6, PSMC1, PSMC2, PSMC3, PSMC5,
PSMC6, PSMD11, PSMD12, PSMD13, PSMD2, PSMD3, PSMD6, PSMD9, PSME3, PSMG1, PSMG2, PTBP1, PTBP3, PTCH2, PTER, PTGES2, PTGES3, PTGFRN, PTK2, PTMA, PTP4A1, PTPN1, PTPN11, PTPN23, PTPN9,
PUF60, PUM1, PURA, PUS1, PWP1, PYCR1, PYGB, QARS, QKI, QPCT, QPCTL, RAB10, RAB11A, RAB11B, RAB11FIP5, RAB13, RAB14, RAB15, RAB17, RAB18, RAB19, RAB1A, RAB1B, RAB21, RAB23,
RAB2A, RAB2B, RAB33B, RAB35, RAB39A, RAB3GAP1, RAB43, RAB5A, RAB5B, RAB5C, RAB6A, RAB7A, RAB8A, RAB8B, RAB9A, RABAC1, RABEP1, RABL3, RABL6, RAC1, RAC2, RAC3, RACGAP1, RACK1, RAD21,
RAD50, RAE1, RAG1, RAI14, RALA, RALB, RALGAPA1, RALY, RAN, RANBP1, RANBP17, RANBP6, RANGAP1, RAP1A, RAP1B, RAP1GDS1, RAP2B, RAP2C, RAPGEF4, RARS1, RASL11A, RASSF1, RASSF5, RAVER1, RBBP4,
RBBP6, RBBP7, RBFA, RBFOX2, RBM10, RBM12, RBM12B, RBM14, RBM15, RBM15B, RBM22, RBM3, RBM34, RBM39, RBM4, RBMX, RBMXL2, RBX1, RCBTB1, RCC1, RCC2, RCN2, RDX, REPS1, RER1,
RFC3, RFC4, RFX7, RGS3, RHBDD2, RHEB, RHOA, RHOC, RHOG, RHOT1, RHOT2, RIF1, RIGI, RIMS1, RIMS2, RINT1, RMDN1, RMND1, RNH1, RNPC3, RNPS1, RO60, ROCK1, RPA1, RPA2,
RPL10, RPL10A, RPL10L, RPL11, RPL12, RPL13, RPL13A, RPL14, RPL15, RPL17, RPL18, RPL18A, RPL19, RPL21, RPL22, RPL23, RPL23A, RPL24, RPL26, RPL26L1, RPL27, RPL27A, RPL28, RPL29, RPL3,
RPL30, RPL31, RPL32, RPL35, RPL35A, RPL36, RPL38, RPL4, RPL5, RPL6, RPL7, RPL7A, RPL8, RPLP0, RPLP1, RPLP2, RPN1, RPN2, RPP30, RPRD1A, RPRD1B, RPRD2, RPS10, RPS11, RPS13,
RPS14, RPS15, RPS15A, RPS16, RPS17, RPS18, RPS19, RPS19BP1, RPS2, RPS20, RPS21, RPS23, RPS24, RPS25, RPS26, RPS27, RPS27L, RPS28, RPS3, RPS3A, RPS4X, RPS5, RPS6, RPS6KA1, RPS6KA5,
RPS7, RPS8, RPS9, RPSA, RPTN, RRAS, RRAS2, RRM1, RRP1, RRP1B, RSF1, RSL1D1, RSU1, RTCB, RTN3, RTN4, RTRAF, RUNX1, RUNX2, RUVBL1, RUVBL2, S100A10, S100A11, S100A16, S100A2,
S100A4, S100A6, S100A7, S100A8, S100A9, SACK1D, SACM1L, SACS, SAFB, SAFB2, SAG, SAMD9L, SAMHD1, SAR1A, SAR1B, SARNP, SARS1, SART3, SBNO2, SCAMP1, SCAMP2, SCAMP3, SCAP, SCARB2, SCCPDH,
SCFD1, SCFD2, SCIN, SCO2, SCP2, SCRIB, SCYL2, SDC3, SDCBP, SDF2L1, SDF4, SDHA, SDHB, SEC11C, SEC16A, SEC22B, SEC23A, SEC23B, SEC24A, SEC24B, SEC24C, SEC31A, SEC61A1, SEC61B, SEL1L,
SELENBP1, SEPTIN10, SEPTIN11, SEPTIN14, SEPTIN2, SEPTIN7, SEPTIN8, SEPTIN9, SERBP1, SERPINB1, SERPINB13, SERPINB2, SERPINB3, SERPINB4, SERPINB6, SERPINE1, SERPINH1, SET, SETD3, SETX, SF1, SF3A1, SF3A3, SF3B1, SF3B2,
SF3B3, SF3B5, SFN, SFPQ, SFT2D3, SFXN1, SGK3, SGO2, SGPL1, SGTA, SH3GL2, SH3RF1, SHANK2, SHB, SHC1, SHE, SHMT2, SIGMAR1, SIN3A, SIPA1, SIPA1L3, SKA3, SKP1, SLC16A1, SLC1A5,
SLC25A1, SLC25A10, SLC25A11, SLC25A12, SLC25A13, SLC25A19, SLC25A21, SLC25A22, SLC25A24, SLC25A3, SLC25A33, SLC25A4, SLC25A5, SLC25A6, SLC2A1, SLC2A4, SLC30A9, SLC39A7, SLC3A2, SLC7A5, SLIRP, SLK, SMAD2, SMAD4, SMAP2,
SMARCA4, SMARCA5, SMARCB1, SMARCC2, SMC1A, SMC2, SMC3, SMC4, SMC6, SMCHD1, SMG1, SMTN, SMU1, SMURF1, SMYD4, SNAP23, SNAP29, SNAPIN, SND1, SNF8, SNPH, SNRNP200, SNRNP35, SNRNP70, SNRPA,
SNRPA1, SNRPB, SNRPC, SNRPD1, SNRPD2, SNRPD3, SNRPE, SNRPF, SNRPG, SNU13, SNX1, SNX12, SNX13, SNX14, SNX19, SNX2, SNX3, SNX4, SNX5, SOD2, SORBS1, SOS1, SPATA31H1, SPECC1, SPECC1L,
SPIN1, SPIN3, SPINDOC, SPTAN1, SPTBN1, SPTLC1, SQOR, SQSTM1, SRC, SRI, SRM, SRP14, SRP19, SRP54, SRP68, SRP72, SRP9, SRPK1, SRPK2, SRPRB, SRPX, SRRM2, SRRT, SRSF1, SRSF10,
SRSF2, SRSF3, SRSF4, SRSF5, SRSF6, SRSF7, SRSF9, SSB, SSBP1, SSH1, SSH2, SSH3, SSR1, SSR3, SSR4, SSRP1, ST13, ST13P4, ST6GALNAC6, STAG1, STAM, STAMBPL1, STARD10, STARD5, STAT1,
STAT2, STAT3, STAT5B, STBD1, STEAP3, STIP1, STK3, STK38, STK38L, STK4, STMN1, STOM, STOML2, STON2, STRBP, STRN3, STT3A, STUB1, STX12, STX16, STX17, STX18, STX3, STX4, STX5,
STX7, STXBP2, STXBP3, STXBP5, SUB1, SUCLG1, SUCLG2, SUGT1, SUMF2, SUMO2, SUPT16H, SUPT5H, SVIL, SWAP70, SYK, SYNCRIP, SYNE1, SYNE2, SYNJ2BP, SYNPO, TAB1, TACSTD2, TAF1, TAF15, TAF2,
TAGLN, TAGLN2, TALDO1, TAOK2, TAP1, TAP2, TARDBP, TARS1, TARS2, TBC1D15, TBC1D2B, TBC1D4, TBL2, TCERG1, TCOF1, TCP1, TDG, TEC, TECR, TENM2, TENM3, TERF1, TERF2, TESK1, TESK2,
TEX10, TEX2, TF, TFAM, TFCP2, TFG, TFRC, TGM1, TGM2, THOC2, THOC6, THRAP3, TIA1, TIAL1, TIMM13, TIMM23, TIMM44, TIMM50, TIMM9, TIMMDC1, TJP1, TJP2, TK1, TKFC, TKT,
TLN1, TLN2, TM9SF1, TMED10, TMEM109, TMEM131L, TMEM160, TMEM33, TMOD2, TMOD3, TMPO, TMPRSS11A, TMX1, TNFAIP8, TNFRSF18, TNPO1, TNPO2, TNR, TNRC6B, TNRC6C, TNS2, TOM1, TOMM22, TOMM34, TOMM70,
TOP1, TOP2A, TOPBP1, TOR1A, TOR1B, TP53, TP53BP2, TP53I3, TPD52, TPD52L2, TPH1, TPI1, TPM1, TPM2, TPM3, TPM4, TPP1, TPR, TPT1, TPX2, TRA2A, TRABD2A, TRAFD1, TRAK1, TRAP1,
TRAPPC3, TRAPPC4, TRIM21, TRIM24, TRIM25, TRIM28, TRIM33, TRIM41, TRIP11, TRPM1, TRPV4, TRRAP, TSPAN8, TTC39B, TTC9C, TTLL12, TTN, TUBA1A, TUBA1B, TUBA1C, TUBA3C, TUBA4A, TUBA8, TUBB, TUBB1,
TUBB2A, TUBB2B, TUBB3, TUBB4A, TUBB4B, TUBB6, TUFM, TXLNA, TXLNG, TXN, TXNDC12, TXNDC17, TXNDC5, TYMS, U2AF1, U2AF2, U2SURP, UACA, UBA1, UBA52, UBAP2L, UBB, UBC, UBE2L3, UBE2M,
UBE2N, UBE2O, UBE2S, UBL5, UBQLN1, UBQLN2, UBR5, UBTF, UBXN1, UCHL3, UCHL5, UCK2, UGDH, UHRF1, ULK3, UNC45A, UNC93B1, UPF1, UPF2, UQCRC1, UQCRC2, UQCRFS1, URGCP, USE1, USH1C,
USO1, USP10, USP15, USP24, USP36, USP39, USP48, USP7, USP8, USP9X, UTP18, VAC14, VAMP3, VAMP7, VAMP8, VAPA, VAPB, VARS1, VASP, VAT1, VAV2, VAV3, VCAM1, VCL, VCP,
VDAC1, VDAC2, VDAC3, VIM, VIPAS39, VPS16, VPS18, VPS25, VPS26A, VPS28, VPS29, VPS33A, VPS33B, VPS35, VPS36, VPS37B, VPS45, VPS4A, VPS4B, VPS51, VSNL1, VTA1, VTI1A, VTN, WASF2,
WASHC2A, WASHC2C, WASHC3, WASHC4, WASL, WBP2, WDFY3, WDR1, WDR11, WDR26, WDR36, WDR41, WDR45B, WDR48, WDR6, WDR77, WEE1, WIPF1, WNK1, XKRX, XPO1, XPO4, XPO5, XPO7, XPOT,
XRCC5, XRCC6, XRN2, XYLT1, YAE1, YAF2, YARS1, YBX1, YBX3, YES1, YIPF1, YKT6, YLPM1, YTHDC2, YTHDF2, YWHAB, YWHAE, YWHAG, YWHAH, YWHAQ, YWHAZ, ZBTB18, ZBTB40, ZC3H15, ZC3H18,
ZC3H7B, ZCCHC8, ZFHX3, ZFPL1, ZFYVE1, ZMAT5, ZNF106, ZNF326, ZNF354B, ZNF541, ZNF586, ZNF638, ZNF703, ZNF740, ZNF768, ZNFX1, ZRANB2, ZW10, ZWILCH, ZWINT, ZYX, ZZEF1
